# U138MG CENTRAL NERVOUS SYSTEM

Organism: Homo sapiens
Source: Enrichr library Cancer Cell Line Encyclopedia
Set type: genes highly expressed in a cancer cell line relative to other lines
Resource: https://portals.broadinstitute.org/ccle/home

Genes (107):
LOC100652951 NDP SGCD LOC100506659 VSTM4 C3orf18 ADCY8 ROS1 HSPB7 TMEM132B SYNDIG1 GRIN2A LAMA2 NTRK3 STEAP3 PCOLCE CNGA3 PCDHGB7 LOC100507283 NKX2-2 SHISAL1 MPP4 CSPG4 NFASC COLEC12
DOK5 CYP27C1 ITGA10 MMP3 RSPO2 RIN1 SSMEM1 ALK LOC100507338 LPP-AS2 ARHGAP22 VEPH1 ARHGAP24 NPR2 HLF ABCC9 PDAP1 DSEL ARC ADTRP SLC35E4 FAM161B XYLT1 HECW2 NUMB
KCNMA1 TNFSF12 TCEAL7 CYS1 LRFN5 NTNG1 HAS2 IGSF9B SPTLC3 MEOX2 SNX21 ELFN1 GABRB1 HTR2A LOC100134259 LNX1 COPS8 LOC100507193 LOC100507632 LRP1 ANGPTL2 LDB2 LOC100131691 ZHX3 C22orf23
C1QTNF2 CHRDL1 SOCS5 ADAMTSL1 MRGPRF CEP250 LOC100286925 DLGAP4 PLXNA4 HMCN2 CPEB2 LOC100506731 LOC100652952 LRRC15 LRRN4CL NPTX1 ZNF846 HSPB6 ZNF446 RPTOR LINC-PINT EBF2 PDGFRA GALNT16 BMPER
PARP3 CLEC3B KCNB1 PRRX1 EPHA5 FBXO36 NCAM1
